Organism: Mus musculus (genes given as human orthologs)
Source: Harmonizome dataset Allen Brain Atlas Adult Mouse Brain Tissue Gene Expression Profiles
Set type: tissue
Association: gene-tissue associations by differential expression of gene across tissues
Measurement: gene expression by in situ hybridization

High expression (606):
DDX21, TMEM150A, RNF183, LYZL4, STAT2, TRAPPC6A, G6PC2, AGXT, C2CD3, ANTXR2, MYO5C, CNTD1, FRRS1, PSMB8, SERPINE1, KRT79, SSTR5, S100B, SMIM3, TMEM50B, CHIC2, KCNQ4, PEDS1, RAB17, AHNAK,
APOH, AP4B1, AP2M1, PLEK2, GCGR, NUP42, TSEN2, NOL12, PLIN5, MFNG, SERPINB1, RBM46, GPX4, MOBP, CNTNAP1, HES6, MND1, MAK16, BCL2L15, C6orf47, USP25, FGFR2, ABCA2, SLC50A1, MYO1F,
KIF16B, LCK, TINAGL1, MRPL21, LZTS2, NUDT2, ZNF595, MYH3, IAPP, GRAP, FAM167B, GIMAP6, C2orf76, NEDD9, GTF2A2, IHH, NFASC, SCN3A, ANKH, AIFM1, ETAA1, CCDC198, GJD3, NOX4, DMAP1,
PLIN3, ACSM2A, TAF3, ACTC1, AOAH, NSUN3, MAPK8IP2, RNASE6, UBL4B, SYDE1, RPRD2, ST6GALNAC1, UPK1A, EFEMP2, CDC25A, GYPC, CDH5, TMEM213, PRDX1, TMEM150B, SLC44A1, AAMDC, CTSE, FAM78A, METTL4,
FKBP11, PPP1R14A, UBE2M, SUPV3L1, SDCBP2, HYAL3, CCT7, GIGYF2, PARP14, ZSWIM3, LRRC14B, CDC42EP1, ADHFE1, C9orf152, MYLK, TMEM267, FANCI, RNASE4, TRAM1, COL13A1, CCR2, VWA1, NDUFV3, FANCB, PHOSPHO1,
THBS1, KASH5, SLC22A6, SLC45A1, HMG20B, TMEM215, NKAIN4, SNAPC5, SLAIN1, MKNK2, RND3, YBEY, RCBTB1, LAMA5, ATP1B3, UBE3D, LYPD5, KCNK5, SLC16A12, PSAT1, SHARPIN, RIOK2, PRDM9, ACTB, CFAP74,
MMP11, PAQR3, ARHGEF18, DNMT3L, NR1D2, SELENOP, RTBDN, NDRG1, ECM1, TCF15, CSTPP1, TRAPPC2, METTL13, EVA1C, NKIRAS2, TTYH2, PLLP, HSD17B2, CYP1A2, ASB13, TMEM242, TOP1MT, TNNI3, TMEM234, DET1,
TUBA1B, GJC3, MCAT, NUDT4, VANGL2, FITM1, MAP7, CLDN18, HIBCH, PRPF8, CD177, TRABD, PGAP6, CTNNAL1, GNG11, CYP2E1, APOBEC2, PMP22, PIGN, UBXN2A, SLC7A2, TAPBP, EML4, LBH, CSAD,
BRI3BP, ADAMTS13, GLUL, GJB1, RCC1L, ARHGEF10, ASGR2, D2HGDH, OARD1, PLCXD3, NRN1L, RRN3, MASP2, SPATA16, UFD1, RABL3, MYO1C, CRIPTO, ADAMTSL3, ARL14, ATP6V1B1, FA2H, RMI1, CDK1, CYB5D1,
PNPLA2, EPRS1, BRIX1, LMTK1, EMILIN1, DPPA4, FLT4, CARHSP1, ENTPD7, SH3BP2, NCAPH, SCRT1, ICAM4, RHBDF2, REEP5, GBP4, MTRR, GSN, PDZK1, POMT1, CAVIN3, RASIP1, CENPB, SOX10, CBR1,
LITAF, SH3BP1, TTC21B, CRISPLD2, NFE2L3, MANSC4, DTX3L, DTNB, INTS1, XAF1, MMP20, VAV2, TSGA10IP, RBM8A, CD247, TSPO2, SULT1B1, LIPM, MINDY2, DNAAF11, TPD52L3, IMPA2, TMT1B, TOR1AIP2, SLC26A9,
NIPBL, AEBP1, SEC11C, PDE6D, DCTD, PEX5L, PAFAH1B1, MAG, P4HB, BGN, HLA-DQA1, ASPNAT, S100A3, STYXL1, SGCA, TDRD3, HERC2, ZNF263, SCLY, SLAMF7, PEX13, PLAC1, OGFOD2, CDC42EP5, PNPLA3,
FAM228A, ZFP91, CAPN9, GARS1, OLFML3, NDE1, DSE, MMP14, CLDN11, GFPT2, KLHDC9, ITGB4, PLEC, NDUFB4, ITIH4, WASHC3, ELL3, ELMO1, TMEM81, TXK, SLC13A3, TRADD, SBF1, CCSER2, FHIP2A,
HACL2, MTA3, GSTM4, VPS37A, STK24, OR11A1, TIMM10, GSC, LCP1, RLBP1, SNX24, CCDC83, TMCC2, ACTBL2, DNAJC15, GFRA4, TSLIG3C, TMEM101, TLR6, ABCC10, CNDP2, METTL21A, ENPP6, PADI2, TUFT1,
GNAS, TSPAN9, SLC5A11, IFRD2, CCDC22, KLRG2, ZMAT5, COPE, MARCHF3, DAAM2, PIK3C2B, TEX55, C11orf52, PROC, LMAN2, MAP2K6, TOPBP1, KDM2B, RPS6, DNASE2, LSM4, COASY, CARNS1, ALG8, TMA16,
MTA2, YWHAZ, RUFY1, MTHFD2, TALDO1, SNRNP25, SOX18, PLPP2, SCP2, KCNAB3, CYREN, MAB21L1, SLC22A1, KRT25, GPR84, GPR39, KIF6, PRMT3, RHOBTB1, UHRF1, LDLRAP1, ANKRD2, POFUT4, INO80C, APP,
LIX1, FGF1, RSL1D1, SALL1, CST8, RNASEH2A, EPPIN-WFDC6, VWF, OR51I1, ZNF518B, CDX4, CD74, TGM1, UFM1, CSHL1, PACS2, GPR34, BCAN, VWCE, CHCHD2, FOXH1, SF3B4, KLK6, RCSD1, NGDN,
SSRP1, BDKRB1, KLC2, NFX1, GRHPR, LYPD6B, RNASEH2C, SLC7A6OS, RAB3IL1, SSC4D, F2, EMILIN2, PPL, GFAP, CRTAC1, RETSAT, ZNF420, ERBB2, HMGCS2, TMEM202, CEP63, OMA1, SCAMP2, GSR, IL12RB1,
BLVRA, SSTR3, RBM48, DAZAP2, P2RY2, IL1R2, RPL24, P2RY10, SLC39A4, ICAM2, TRIM36, DNAJC8, ANAPC1, CDV3, ATP1A2, EIF3L, SH2D4A, MRPL12, SVOPL, ADAMTSL5, PHLDA2, KRT26, MIEN1, TCAF2, TAF6L,
ZNF839, SLC16A4, RRP36, PTGDS, FGL2, MT-ND3, ECHS1, PICALM, P2RX3, FBXO31, UBIAD1, SECISBP2, DNAJC18, KIF2C, PAF1, KIAA1614, AXDND1, MBD5, AARS1, ZGRF1, AREG, ABCA1, CIMAP1C, CERS2, WNK1,
SGK2, HAPLN4, PCYT2, RAD51, EVI2A, ADAMTS4, NSUN2, SLC19A3, NDUFV2, TRAF1, TDRD9, HSD17B13, OR13D1, RALGAPA2, SYPL1, ARL14EPL, SNRNP35, BET1, COX14, RPS20, COX4I1, BCL2L10, NEK5, BUD23, WDR75,
LRRC18, DSN1, CSN2, PARVG, CAPZB, SLC44A4, RASGRP4, GPR68, ARF6, CRYBB1, GNMT, HACL1, LPIN3, WSCD1, RSPO4, MEFV, CCRL2, TMEM63A, TPRA1, WNK4, MOGAT1, SLC25A3, RSBN1, TMPRSS6, CABLES2,
ANGPT2, GPC6, BCAT1, S100A16, CD2, MBP, AGMAT, SMCR8, ARMH1, FTO, TENT4B, HMGCL, FBXO32, TADA1, ACSL6, CYP1B1, CHD6, CST9L, MAPK13, CD81, UBE4A, CD320, ANLN, PDCD2L, CEP290,
SARNP, ZFP82, SENP7, OR4B1, NOP14, APLP1, CYP27A1, FCHSD1, SUGT1, YWHAQ, ACCS, RNF13, ANGPTL2, TREH, ERMAP, COLEC12, NOP53, MAPK9, TBC1D10B, FIGLA, TMEM86B, GALK1, SLC2A1, ZNF565, PFN4,
BMP15, SPIDR, GATM, ENPEP, SYTL3, RBM18

Low expression (668):
LYPD8, CCDC27, FOXN2, FAM217B, UBA1, PCSK4, UHRF2, SLC35D1, TMEM236, SEMA6C, PCDHGB6, PREX1, DPEP2, ADGRF1, REM1, CBR4, TMEM54, EGR3, FAM124A, ZW10, SLC22A23, RFX6, GNG12, TAS2R10, PKHD1L1,
SLC30A7, TCF20, CPSF6, SLC37A1, WIF1, STRA13, EPGN, CRHR2, CYB5R4, SLCO6A1, RBM44, TECTA, MAP3K5, DTX2, BRD10, EXOSC1, VRTN, FAM227A, AMN1, OR4K1, KNL1, PTPRH, TRAPPC3L, GPR3, GPR142,
NFYA, APOA5, MEIG1, MS4A13, ZP3, GAS2L3, ZNF277, DCTN4, GSC2, PCDHB5, LAX1, BPNT1, RASEF, WNT7A, RB1, ADGRF5, CRIP3, CCDC34, ADORA2A, E2F5, SYCE2, XRN1, KIF26A, OPN4, RXFP1,
MLIP, NDST3, PCDHGB4, SIX5, TRIP13, SUSD4, PHETA2, LEFTY2, RUNX3, OR4M1, MIXL1, CD300LF, SRSF11, MYO1E, SPATA25, P2RY6, GLT6D1, RECQL4, KLRB1, CRMP1, GABRG3, AJAP1, GFER, CBFB, SYNPO,
FSHR, ALG10, STON2, PEX7, HES1, ACVR1C, XKR9, TRIM40, ZER1, IL21R, ZBTB2, MRPL11, MYO1H, NT5DC3, SPINK8, NPY, GPR22, PCDHGB7, KCNA4, TRUB1, MYO1A, IPO5, SPACA1, NR2F2, ADARB2,
GPRIN3, LIN9, GDF1, SLC46A2, DNAJC17, FBXL19, CCDC117, CRY1, CPSF4, SLC39A1, GAS2L1, ATP2B1, NT5M, PKD2L2, TNRC6C, TMEM68, EID2B, CDC25C, EGLN3, ACTR1B, AVPR1A, BBX, INS, MMD2, BBS1,
SLC12A1, CLEC16A, TXLNB, CIAO2A, SEZ6L, MTMR3, ZNF729, AGMO, RAB12, CHRNB3, SLC35F1, QSOX2, ARPC5, ZDHHC2, SLC24A4, CCDC90B, ZNF558, KLF6, PCDHA1, EPHA6, NUMBL, PTPN5, BCL11A, ZFX, PAX7,
MFSD12, SEMA3G, MIER2, ASXL3, ZC3H12B, NBEA, TAAR5, ADORA2B, SLITRK6, MYO9B, SARAF, SPG21, ESYT3, FIRRM, MFSD11, HEY1, CHRNA1, GRIP1, CNTNAP3, TAF9B, CNST, RNF7, SLC1A3, DSG4, SERP2,
STUM, RHBG, IL13RA2, GNG10, ALKBH8, BSX, PALM2AKAP2, RABGAP1, ANKS1B, MYCBP, NPRL3, FAM117B, ANKRD46, IGLON5, GPR19, NOD2, PCDHGA7, RNF186, HAND1, TMEM266, FCGBP, CBLN4, TET1, PCSK2, LDHA,
ALG6, DNTTIP2, TLR9, PSME3IP1, PDIA2, CFAP91, GPR179, SNX31, CACTIN, DTX3, CLRN1, RBM15, FAM110D, TFAP2E, NOP58, MYSM1, TMA7, TCEAL7, NPC1L1, TRIO, WDR77, GABRR2, ING2, LUC7L3, TNNT2,
USP12, UNCX, C9orf40, IL36A, GPR62, LSM1, CEBPA, RIBC2, FLRT3, CTDSPL, PAX2, TGIF2LX, DAGLA, SPOCK3, RPRM, PRKCE, UBE2D1, IL7R, ATG2B, LINGO2, SSBP3, ZNF579, ZNF488, SLC6A16, PRDM10,
GNB4, ASIC2, NUP153, DPY19L3, PPDPF, MGAM, RMDN1, PPIC, DUSP9, GTPBP1, OAS2, FZD6, CA11, SPATA31G1, AWAT1, TTLL10, CLDN22, RBBP9, PRKG1, CFAP97, GRB14, SPRED2, CHAF1B, CNOT8, MRPL57,
LMBRD2, SUSD1, OR8D4, HNRNPC, SRP68, SYNJ2BP, NLGN2, WDR54, RHBDL3, RCAN1, ZBTB39, SF3B1, ZNF428, PYROXD2, STK32B, S100A13, ROS1, SUCO, SLC2A10, ARX, NAGS, GALR2, RHOF, LDLRAD4, GOT1L1,
SPOPL, OSTN, MACO1, ZMYND8, TET2, TJP1, CCDC180, C1S, PGM5, ARHGAP5, EBF1, ZNF628, PDZRN4, SRD5A1, DLG2, WDR17, PASK, CCDC138, CASP6, SULF1, SOCS3, KBTBD2, SPAG6, UBALD1, IL6,
DDOST, RBFOX2, SNAPC2, PIK3CG, DNAH9, CSPP1, ATG14, DNAAF6, RRM2, TMEM220, METTL9, SNX30, DNAH8, LHFPL1, RAB3C, ATXN7L1, MTRFR, MTCH1, GRM2, GTF3C4, LACC1, ZDHHC17, C1orf21, SLC23A3, CYP1A1,
RAMP2, RNASE11, CUEDC1, ASAH1, GAL3ST2, CROCC, OSBPL8, XRRA1, CDK6, SCAP, ANKRD52, ARL4A, CCND1, PCDHGA11, TBK1, SH3RF1, GPATCH8, OS9, ST8SIA4, XKR7, CEP95, MPIG6B, FXYD7, SLCO1B3, PRSS21,
PCSK5, ZNF524, MTA1, SLC17A4, SLC8B1, STAT4, FZD5, CGGBP1, COL8A1, NRP1, IMMP2L, FILIP1, LOC100506944, SRPK2, POLQ, NR4A3, PAX4, LDB1, PLAUR, CCDC175, SLC16A7, CSDE1, RIPPLY2, DNAJB9, PHF13,
FGF7, ABL2, PCDH8, AGR2, FPR2, NGRN, KANK1, UBA2, OTOF, PRPH2, SGSM2, CDIPT, SLC25A29, TRIM11, TSSC4, PJA1, GNL3L, PTPRK, UXT, TBC1D21, SETDB1, FSTL4, NWD2, UTP14C, PRLHR,
SLC26A1, GRM7, DRC1, AVL9, ZNF175, FOXL1, CEACAM20, CHMP1B, C20orf173, GFRA3, SRSF10, LGR6, APOL6, FGF20, CD300LG, PCDHGB2, GNAI3, SNRNP40, KDM4D, PPP1R2, GPAT3, HUWE1, YDJC, AGAP2, DUSP14,
MAP9, MORN5, QTRT1, SHISA6, GASK1A, OTOA, NQO1, TBX6, ATG16L1, TEX28, CLK2, CADPS2, SERAC1, ZMYND15, LEMD3, FBXL16, ACKR2, MNX1, HPDL, TAB1, KCNE3, PRODH2, ACRV1, BCORL1, C2CD5,
REST, MAGEL2, TSC2, VANGL1, GPHA2, CCDC134, ATOH8, RRAGD, TMEM47, SYN2, NEU4, ROCK1, UGT3A1, ZNF267, BLOC1S1, BTG1, PEX11B, SCN7A, MYLK3, ATP5MC1, TMEM44, FAM120C, NWD1, CRTC3, SREK1,
GRB2, OR1I1, UTP18, GARNL3, PPP3CA, ITGA8, SLC40A1, PSME1, SYT9, NELL2, EBF2, MET, ELP1, LARGE1, EPHX2, CACNA2D4, PTPRT, RNFT2, ADRA2B, MAST4, TWIST2, HPRT1, SUB1, SLC24A5, ZNF142,
RGS12, TMEM237, ALDH1A3, PCDHA11, TRMT112, ZC2HC1B, SLURP1, FAAP100, ORMDL2, SDC2, CLSTN2, GPRASP1, BRF1, MRPS25, ACAP3, NALCN, C12orf56, GALNT7, CRLS1, PSMD8, TNFAIP8, HSPA12B, PM20D2, CRADD, SLC12A4,
TMEM229A, ZNF799, ACVR2B, CRAMP1, ATG12, UTP15, EIF2S2, RNF215, SLC1A6, AQP1, CYSLTR2, DYM, MAP3K12, RPRD1A, ZFYVE27, RGS18, SLC30A4, CIMIP2B, TENT2, TRAIP, CEP70, SDHB, JUNB, SLC1A7, SPOUT1,
FAM53C, IGSF21, OR10P1, TBC1D1, INHBA, ZNF771, SSBP1, ZMYM4, SEMA3C, CNTN3, CDH11, DPYS, GSTM1, ZCWPW1, PIGK, TTLL8, DEDD, CXCL14, NRARP, MEAF6, DDX19A, DGKB, DLG3, NDUFA7, GUF1,
MED10, NR1H4, GDPD1, C10orf71, FGF2, CXorf65, HSD17B14, LYAR, MEIOC, CTRC, RCN1, SMCO1, CHD8, LYPD3, TPMT, CLRN3, GALNTL6, RRAS, ADAM17, TFR2, ITCH, BORCS6, CDK10, CSNK2A2, CXCL2,
PHF3, IZUMO1R, AK7, NCAPG2, AR, PLPPR4, ACAP2, OGG1, SLITRK3, R3HDM4, GUCY1B1, LDAF1, USP43, CAMK1, UPF3A, ZSCAN26, APOA1, DSTYK

Gene list: superficial stratum of r2BL
